# ESCRT III complex

Organism: Homo sapiens
Source: Gene Ontology annotations
Aspect: cellular component
Evidence codes: IBA biological aspect of ancestor; IDA direct assay; NAS non-traceable author statement; TAS traceable author statement

A complex with membrane scission activity that plays a major role in many processes where membranes are remodelled - including endosomal transport (vesicle budding), nuclear envelope organisation (membrane closure, mitotic bridge cleavage), and cytokinesis (abscission).

Genes annotated directly (12):
- CHMP2A (charged multivesicular body protein 2A): part of, IDA PMID:18687924; TAS PMID:20588296; IDA PMID:26040712; NAS PMID:36107470; 1 more
- CHMP6 (charged multivesicular body protein 6): part of, TAS PMID:20588296; IDA PMID:24878737; NAS PMID:36107470; IBA
- CHMP5 (charged multivesicular body protein 5): part of, NAS PMID:36107470; IBA
- CHMP1B (charged multivesicular body protein 1B): part of, IDA PMID:24878737; NAS PMID:36107470; IBA
- CHMP1A (charged multivesicular body protein 1A): part of, NAS PMID:36107470; IBA
- CHMP4B (charged multivesicular body protein 4B): part of, IDA PMID:18209100; TAS PMID:20588296; IDA PMID:21310966; IDA PMID:21975012; 4 more
- CHMP7 (charged multivesicular body protein 7): part of, IDA PMID:16856878; IDA PMID:26040712; NAS PMID:28242692; NAS PMID:36107470; 1 more
- CHMP2B (charged multivesicular body protein 2B): part of, TAS PMID:20588296; TAS PMID:21118109; IDA PMID:24878737; NAS PMID:36107470; 1 more
- CHMP4C (charged multivesicular body protein 4C): part of, TAS PMID:20588296; NAS PMID:36107470; IBA
- CHMP4BP1 (charged multivesicular body protein 4B pseudogene 1): part of, IBA
- CHMP4A (charged multivesicular body protein 4A): part of, IDA PMID:18209100; TAS PMID:20588296; IDA PMID:21975012; IDA PMID:24878737; 2 more
- CHMP3 (charged multivesicular body protein 3): part of, IDA PMID:18687924; TAS PMID:20588296; TAS PMID:21118109; IDA PMID:24878737; 2 more

Identifier: GO:0000815
Parent terms: is a ESCRT complex; is a membrane protein complex; part of endosome membrane
